# abnormal renal/urinary system morphology

Organism: Mus musculus (genes given as human orthologs)
Source: Harmonizome dataset MPO Gene-Phenotype Associations
Set type: phenotype
Association: gene-phenotype associations from phenotyping studies of knockout mice
Measurement: association by various assays depending on phenotype

any structural anomaly of any of the organs or tissues responsible for fluid volume regulation, regulating electrolytes, maintaining acid-base homeostasis, and elimination of water and water soluble waste products in an organism (Mammalian Phenotype Ontology, MP_0000516)

Genes (614):
VHL GAS6 JMJD6 PDPK1 RDH16 COL4A1 ACP2 HMOX1 KIRREL1 PRDX6 PDGFRB LEFTY1 SERPINE1 MEIS1 CLN3 FAS CTBS CEBPB SCARF1 THBS1 BMPER HP IFT88 PDGFRA LCAT
PTGS2 SUCO ADD2 SDC4 SIAE PDCD4 BMPR2 SLC3A1 CR1L ITGA1 F2RL1 TRPV1 INS DCTN5 GDF15 TSC1 CNTRL LRP4 ENTPD1 FCGR2B ACD DKC1 SCARB2 MIR192 APRT
PTPN22 KISS1R PLA2G15 SLC47A1 MAS1 MARK2 DAPK1 VAV2 INHBA GREM1 FGF23 NF2 TANK GALNT3 ADAMTS1 TLR4 SLIT2 ARL3 DDR1 SESTD1 FBN1 KISS1 SPTA1 LTBP1 G6PC1
GDF11 NPHS1 SLIT3 GLIS2 SIRT1 BAG6 MSTN PLEKHG5 NPHS2 PTCH1 ZDHHC13 CHRM3 ETV5 WT1 EMX2 AMPD2 SMG1 NMNAT2 BSND TSC2 PLG FAIM2 DTX1 PLVAP BCR
HSPA5 TUSC2 ZFP36 PIK3C2A CXCR2 ILK ACVR2B TNS2 HEXB FABP2 LCMT1 CALD1 SIK3 GLIS3 CCN3 RASGRP1 AGT PCCA FLCN CRIM1 NCKAP1L SPTB SIX2 TCF21 CDH4
GFRA1 LYN ACTN4 UPK3A BMP4 FOXC2 TOM1L2 LIPA RRM2B IL12RB2 WNT9B HOXA13 NR3C2 COL18A1 NEIL1 BCS1L TOP3B IGF2BP1 ARID5B ANKRD26 BCL2L11 IGF2 CDKN1C LAT GNAS
MEP1B AHR MET HTR3A HR DMTF1 LAMC2 REN GOLM1 ENPP1 GADD45B SLC7A9 MARVELD2 ZFP36L2 ABCC6 FGFRL1 GLB1 SALL4 CFH PEX5 TWSG1 CBS CEP290 TBX18 TRAF6
FREM1 CDKN1A KMT2A MMP17 ESR1 FAH NOTCH2 PTRH2 XDH CD2AP IGF2R JAK1 CLEC6A CYP26A1 TRAF3IP2 PTCD2 NDST1 CD36 BCAT2 NFIA SLC26A6 GATA2 BDKRB2 PSAP CDKN2C
ALDH1A2 SMAD3 HK1 NAGLU ZBTB14 SKP2 CLCN7 PORCN CD55 DNASE1L2 ASL LGMN FSTL1 GDNF CC2D2A KCNN4 MYCN PTGS1 CACNA2D1 NOTCH3 SSBP2 PKD1 PLCG2 KCP GRHPR
DNAH11 GPX7 SLC37A4 LGR4 UROS PODXL MAFB CAV1 MDM2 DCHS1 BICC1 EGFR GALC BSCL2 MPV17 UBE2E2 SLC14A2 MYH9 CLDN7 ZMPSTE24 SERPINC1 ACE BHLHE40 FAM20A MEP1A
GCDH FOXD2 AGPAT2 RET SOX9 TTC8 GNRHR HPS1 DYM C4A PGM3 PGAP3 MAB21L1 GNRH1 AXIN1 MYH11 IKZF3 SLC12A3 SPRY1 EFNB2 CTNNBIP1 WNT5A C3 PDS5A E2F2
GATA3 GNE INPP5E TAL1 CD1D ADIPOQ MKS1 COL4A5 PPT1 HOXC10 LAMA5 SLC12A1 SPP1 LEPR PAX2 MTSS1 SPTBN1 LIN7C CD72 SALL1 DHCR7 PKHD1 PRKCD BMP5 CXCR4
PTPRO CYP11B2 RO60 RAB8A HSPA4L CLCN5 GPC3 CCNI TK1 AQP2 MMUT BCL2 MTA2 RGS2 AVPR2 CCDC39 PARVA APC POLB OTC PEX13 AGTR2 AP3D1 TYR SYK
TLR8 UNC93B1 CRB3 TNS1 ADM KIT ETV4 IFT172 XYLT2 ERCC1 ROBO2 SCNN1B SIX1 ARHGAP1 SLC2A9 MXI1 STAG1 STAT6 TGFB1 RC3H1 TGFB2 ANK3 VEGFA APOE DLG1
FREM2 NHLH2 UPK2 IFT140 BBS2 GADD45A AKR1B1 ATP2A2 DYNC2H1 RHCG MGP ANP32B LHX1 SCGB1A1 CCR1 BBS4 MTUS1 RELB SULF2 SCTR TRPV5 MAF HRAS LZTS2 TMEM67
NEK1 GNB1L CD151 ATMIN NFAT5 HSD11B2 TIMP3 RSPO2 HOXD13 ANO1 TP53 NF1 ASH1L CFI HIVEP3 PRKDC PDCD1 THBD DNM2 UACA TBX6 ARHGDIA WAS ITGB3 HPX
RPGRIP1L HYAL2 MYO1E NEDD4L RPL22 AGA CCR2 AR TTC7A LEP ESRRG ARSG MFSD8 INVS CYP24A1 DEDD BLOC1S5 FAM20C SLC34A1 PECAM1 TBC1D32 G0S2 ALMS1 FOXP3 DACT3
RERE PTGIS GRM1 ID2 FAT4 TIE1 HJV BRAF KCNJ1 FBLN1 GLA WNT4 SGSH LYST KLF3 GDF1 POU3F3 GLI3 FGF7 GLCE SHH AGTR1 TP63 GUSB TTC21B
SLC4A1 WWTR1 ANK1 PER2 COMT MAN2B1 CORO1A MANBA C1GALT1 VAMP8 LMX1B LAMB2 CLDN16 NEK8 FASLG SLC19A1 SDCCAG8 WHRN WDPCP GATA5 KL PTK7 BCKDK TREX1 NFE2L2
ITGA3 ARHGAP35 EYA1 NOS3 ATP12A HSD17B2 PDGFB CHRNB4 DCN ATP6V0A4 FGF10 BCAM MGAT2 ABCA7 FRAS1 POR CYS1 IMPA2 GCNT2 HS2ST1 CDH6 TSHZ3 SOCS1 OSR1 SGPL1
WNT11 AGER STK36 ESR2 COL4A4 KLF1 FZD4 EPB41 EIF3M EFEMP1 IGFBP2 LRRK2 AQP11 NEU1 FOXC1 TET2 ASIP TNFRSF13B AP3B1 ERAP1 TFCP2L1 FMN1 SLC2A10 OVOL1 CHST14
RDH10 TNIP1 CASR FOXD1 PKD2 MAN2A1 LHCGR CPLANE1 PLA2G4A CPB2 TKT PCSK5 GHR CD63 ITGA8 PLXND1 ATP7A LAMC1 OCA2 TSC22D1 MDK PLXNB1 HPRT1 GPR4 DLG5
GSTK1 MAN2C1 DNAH5 PREP CITED2 TFAP2B B9D1 KIF26B SLC40A1 SLC4A4 GSTZ1 C1QA UMOD FADS2 UOX CLU VAV3 CHD2 BMAL1 RASSF5 FKBP4 GRIP1 FOXI1 ROBO1 FAT1
IFNG DACT1 CDKN1B TRPS1 PKN1 COL4A3 PDSS2 PBX1 HELLS APCS SLC26A1 CHRNA3 ABCA1 EDA MGAT5 ITGB4 MMP14 BMP7 NPHP3 SLC19A3 PTPRC AMER1 NOG CXCL14 LIMK2
EPHB2 NPNT DNASE1 MCOLN1 PLCB1 KCNQ1OT1 NOS1 LRP2 AGXT MEGF8 FGFR2 PIKFYVE TIPARP CLDN4

Link: http://www.informatics.jax.org/searches/Phat.cgi?id=MP:0000516
